cobalamin binding
Sus scrofa, Gene Ontology annotations

Binding to cobalamin (vitamin B12), a water-soluble vitamin characterized by possession of a corrin nucleus containing a cobalt atom.

Identifier: GO:0031419
Synonyms: vitamin B12 binding
Parent terms: is a vitamin binding; is a tetrapyrrole binding; is a heterocyclic compound binding
Aspect: molecular function
Evidence codes: IBA biological aspect of ancestor; IEA electronic annotation; ISS sequence or structural similarity

Genes annotated directly (7):
- MMUT (methylmalonyl-CoA mutase): enables, IEA; IBA; ISS
- MTR (5-methyltetrahydrofolate-homocysteine methyltransferase): enables, IEA
- TCN2 (transcobalamin 2): enables, IEA; IBA
- CBLIF (cobalamin binding intrinsic factor): enables, IEA; IBA
- MMAB (metabolism of cobalamin associated B): enables, IEA
- CD320 (CD320 molecule): enables, IEA
- TCN1 (transcobalamin 1): enables, IEA; IBA
